Organism: Homo sapiens
Source: Enrichr library PFOCR Pathways 2023
Set type: genes read from a pathway figure of a published paper
Resource: https://pfocr.wikipathways.org/

Genes (69):
IYD ASPM CD82 IGFBP5 FUNDC2 IRF6 RHOBTB3 HLA-DMB CDKN2C UHRF2 KNG1 TRP63 BAX POLR3GL CYCS RBX1 USP40 TP73 SETMAR FAIM MIDN BID ATR MZF1 DAPK3
RPRM TBCC ORM1 ZNF174 PPBP INHA RAB36 EI24 CINP AIG1 KNG2 PFKFB4 TRP73 SFN POLH ST14 RBX1-PS GADD45B IGFALS CRYAA H2-DMB2 CTSG MDM2 DEDD AGBL2
TMEM79 RNF38 PAM SIPA1 BCL2 ANKRD12 SIAH1 AK3 ZFP174 AGTPBP1 TLK1 BNC1 SERPINE1 CD160 MADD TP63 H2-DMB1 HYI PPM1D

Gene set: PMC6694157 F5
Study: PMC6694157
